microRNA set: GO0030388 fructose 1 6 bisphosphate metabolic process
Species: Mus musculus
Database: miEAA, miRWalk GO mature

microRNAs (5):
mmu-miR-122-5p, mmu-miR-149-5p, mmu-miR-15a-5p, mmu-miR-34b-5p, mmu-miR-541-5p
